GO term: regulation of plasma membrane repair
Species: Sus scrofa
Database: Gene Ontology annotations
Description: Any process that modulates the frequency, rate or extent of plasma membrane repair.
Identifier: GO:1905684
Parent terms: is a regulation of plasma membrane organization
Regulates: regulates plasma membrane repair
Aspect: biological process
Evidence codes: IEA electronic annotation

Genes annotated directly (3):
- MYH9 (myosin heavy chain 9): involved in, IEA
- RAB3A (RAB3A, member RAS oncogene family): involved in, IEA
- SYTL4 (synaptotagmin like 4): involved in, IEA
